Tongue telangiectasia
Homo sapiens, Human Phenotype Ontology gene annotations

Telangiectasia (that is, the presence of small dilated superficial blood vessels) of the tongue.

Identifier: HP:0000227
Synonyms: Lingual telangiectasia
Parent terms: is a Oral cavity telangiectasia; is a Abnormal tongue morphology

Genes with this phenotype in their diseases (4):
- ACVRL1 (activin A receptor like type 1): telangiectasia, hereditary hemorrhagic, type 2 (OMIM:600376); Hereditary hemorrhagic telangiectasia (ORPHA:774, very frequent)
- ENG (endoglin): Hereditary hemorrhagic telangiectasia (ORPHA:774, very frequent); telangiectasia, hereditary hemorrhagic, type 1 (OMIM:187300)
- GDF2 (growth differentiation factor 2): Hereditary hemorrhagic telangiectasia (ORPHA:774, very frequent)
- SMAD4 (SMAD family member 4): Hereditary hemorrhagic telangiectasia (ORPHA:774, very frequent)
